CHLORPROPAMIDE
Homo sapiens, Harmonizome dataset DGIdb Drug Targets 2026

An N-sulfonylurea that is urea in which a hydrogen attached to one of the nitrogens is substituted by 4-chlorobenzenesulfonyl group and a hydrogen attached to the other nitrogen is substituted by propyl group. Chlorpropamide is a hypoglycaemic agent used in the treatment of type 2 (non-insulin-dependent) diabetes mellitus not responding to dietary modification. (Chemical Entities of Biological Interest Ontology, CHEBI_3650)

Link: https://dgidb.org/results?searchType=drug&searchTerms=CHLORPROPAMIDE
Set type: drug
Association: protein-drug associations by data aggregation and curation
Measurement: association by data aggregation

Genes (11):
KCNJ1, KCNJ10, ABCC8, KCNJ11, G6PD, NFKB1, CYP2C9, CYP2C19, CYP1A2, CYP2D6, CYP3A4
